Organism: Sus scrofa
Source: Gene Ontology annotations
Aspect: molecular function
Evidence codes: IEA electronic annotation

Genes annotated directly (1):
- AIPL1 (aryl hydrocarbon receptor interacting protein like 1): enables, IEA

GO term: farnesylated protein binding
Binding to a farnesylated protein.
Identifier: GO:0001918
Parent terms: is a protein binding
